# GABA catabolic process

Organism: Candida tropicalis MYA-3404
Source: Gene Ontology annotations
Aspect: biological process
Evidence codes: IEA electronic annotation

The chemical reactions and pathways resulting in the breakdown of gamma-aminobutyric acid (GABA).

Genes annotated directly (2):
- CTRG_02332 (succinate-semialdehyde dehydrogenase (NAD(P)(+))): acts upstream of or within, IEA
- UGA2 (Uga2p): acts upstream of or within, IEA

Identifier: GO:0009450
Synonyms: 4-aminobutanoate catabolic process; 4-aminobutanoate catabolism; 4-aminobutyrate catabolic process; 4-aminobutyrate catabolism; GABA catabolism; gamma-aminobutyric acid breakdown
Parent terms: is a amino acid catabolic process; is a non-proteinogenic amino acid catabolic process
